# endothelial cell activation involved in immune response

Organism: Canis lupus familiaris
Source: Gene Ontology annotations
Aspect: biological process
Evidence codes: IBA biological aspect of ancestor; IEA electronic annotation

A change in the morphology or behavior of an endothelial cell resulting from exposure to an activating factor such as a cellular or soluble ligand, leading to the initiation or perpetuation of an immune response.

Genes annotated directly (1):
- TCIM (transcriptional and immune response regulator): involved in, IBA; IEA

Identifier: GO:0002264
Parent terms: is a cell activation involved in immune response; is a endothelial cell activation
